Pathway: altered Notch signaling pathway involving promoters
Species: Rattus norvegicus
Database: Rat Genome Database Pathway Ontology annotations
Description: An altered Notch signaling pathway due to mutation(s) in the promoters of target gene(s).
Identifier: PW:0000343
Parent terms: is a altered Notch signaling pathway
Evidence codes: ISS sequence or structural similarity

Genes annotated directly (1):
- Hey1 (hes-related family bHLH transcription factor with YRPW motif 1): ISS PMID:12548545
